Organism: Homo sapiens
Source: Harmonizome dataset Tabula Sapiens Gene-Cell Associations
Set type: cell type
Association: gene-cell type associations by differential expression of gene across cell types
Measurement: gene expression by RNA-seq

Genes (100):
- CFP (complement factor properdin)
- ATP6V0C (ATPase H+ transporting V0 subunit c)
- TNFSF13 (TNF superfamily member 13)
- WDR83OS (WD repeat domain 83 opposite strand)
- TRAPPC5 (trafficking protein particle complex subunit 5)
- GABARAP (GABA type A receptor-associated protein)
- TREX1 (three prime repair exonuclease 1)
- IFI30 (IFI30 lysosomal thiol reductase)
- NME2 (NME/NM23 nucleoside diphosphate kinase 2)
- CLEC4A (C-type lectin domain family 4 member A)
- SUPT4H1 (SPT4 homolog, DSIF elongation factor subunit)
- ALDOA (aldolase, fructose-bisphosphate A)
- CD68 (CD68 molecule)
- BCKDHA (branched chain keto acid dehydrogenase E1 subunit alpha)
- MRPS24 (mitochondrial ribosomal protein S24)
- DBNDD2 (dysbindin domain containing 2)
- PSMA6 (proteasome 20S subunit alpha 6)
- GSTM1 (glutathione S-transferase mu 1)
- IGFLR1 (IGF like family receptor 1)
- IL10RB (interleukin 10 receptor subunit beta)
- TYROBP (transmembrane immune signaling adaptor TYROBP)
- PRAM1 (PML-RARA regulated adaptor molecule 1)
- PYCARD (PYD and CARD domain containing)
- AIF1 (allograft inflammatory factor 1)
- GNG10 (G protein subunit gamma 10)
- COTL1 (coactosin like F-actin binding protein 1)
- GET4 (guided entry of tail-anchored proteins factor 4)
- GNG5 (G protein subunit gamma 5)
- ASGR1 (asialoglycoprotein receptor 1)
- SPI1 (Spi-1 proto-oncogene)
- FGR (FGR proto-oncogene, Src family tyrosine kinase)
- MAN2B1 (mannosidase alpha class 2B member 1)
- TTN (titin)
- PRPS2 (phosphoribosyl pyrophosphate synthetase 2)
- FCER1G (Fc epsilon receptor Ig)
- ENO3 (enolase 3)
- CACNA2D4 (calcium voltage-gated channel auxiliary subunit alpha2delta 4)
- LILRA2 (leukocyte immunoglobulin like receptor A2)
- CARD9 (caspase recruitment domain family member 9)
- NCF1 (neutrophil cytosolic factor 1)
- TPM1 (tropomyosin 1)
- RAB24 (RAB24, member RAS oncogene family)
- UBXN11 (UBX domain protein 11)
- ABCA3 (ATP binding cassette subfamily A member 3)
- HACD1 (3-hydroxyacyl-CoA dehydratase 1)
- CALML4 (calmodulin like 4)
- CD1D (CD1d molecule)
- NREP (neuronal regeneration related protein)
- NEFH (neurofilament heavy chain)
- ARPC4-TTLL3 (ARPC4-TTLL3 readthrough)
- STAC3 (SH3 and cysteine rich domain 3)
- ARRB2 (arrestin beta 2)
- SLC8A1 (solute carrier family 8 member A1)
- LRRC25 (leucine rich repeat containing 25)
- NRL (neural retina leucine zipper)
- IRF5 (interferon regulatory factor 5)
- KHK (ketohexokinase)
- RENBP (renin binding protein)
- EHHADH (enoyl-CoA hydratase and 3-hydroxyacyl CoA dehydrogenase)
- PRRG3 (proline rich and Gla domain 3)
- TIPE2 (TNF alpha induced protein 8 like 2)
- AMY2B (amylase alpha 2B)
- HCLS1 (hematopoietic cell-specific Lyn substrate 1)
- TBXAS1 (thromboxane A synthase 1)
- CSTB (cystatin B)
- COX16 (cytochrome c oxidase assembly factor COX16)
- SLC7A7 (solute carrier family 7 member 7)
- FBN2 (fibrillin 2)
- SLC11A1 (solute carrier family 11 member 1)
- ZYX (zyxin)
- RAB11FIP3 (RAB11 family interacting protein 3)
- IL17RA (interleukin 17 receptor A)
- ERP27 (endoplasmic reticulum protein 27)
- NAIP (NLR family apoptosis inhibitory protein)
- CASP1 (caspase 1)
- SULT1A1 (sulfotransferase family 1A member 1)
- ROM1 (retinal outer segment membrane protein 1)
- RIN3 (Ras and Rab interactor 3)
- APOA1 (apolipoprotein A1)
- ACP5 (acid phosphatase 5, tartrate resistant)
- PBLD (phenazine biosynthesis like protein domain containing)
- FTL (ferritin light chain)
- APOC1 (apolipoprotein C1)
- EMC10 (ER membrane protein complex subunit 10)
- MYO1G (myosin IG)
- CD302 (CD302 molecule)
- LAPTM4B (lysosomal protein transmembrane 4 beta)
- HCK (HCK proto-oncogene, Src family tyrosine kinase)
- LILRB1 (leukocyte immunoglobulin like receptor B1)
- AKR1B1 (aldo-keto reductase family 1 member B)
- GPX1 (glutathione peroxidase 1)
- CRYL1 (crystallin lambda 1)
- CRYZ (crystallin zeta)
- MLLT11 (MLLT11 transcription factor 7 cofactor)
- CSTA (cystatin A)
- CARD16 (caspase recruitment domain family member 16)
- PTPN6 (protein tyrosine phosphatase non-receptor type 6)
- LPCAT1 (lysophosphatidylcholine acyltransferase 1)
- MYO1F (myosin IF)
- NAV1 (neuron navigator 1)

Gene set: Bone_Marrow-macrophage
macrophage from bone marrow associated with CL_0000235 (Tabula Sapiens)
